response to macrophage colony-stimulating factor
Rattus norvegicus, Gene Ontology annotations

Any process that results in a change in state or activity of a cell or an organism (in terms of movement, secretion, enzyme production, gene expression, etc.) as a result of a macrophage colony-stimulating factor stimulus.

Identifier: GO:0036005
Synonyms: response to M-CSF; response to macrophage colony-stimulating factor stimulus
Parent terms: is a response to cytokine
Child terms with annotated genes: cellular response to macrophage colony-stimulating factor stimulus (9)
Aspect: biological process
Evidence codes: IEP expression pattern

Genes annotated directly (6):
- Spp1 (secreted phosphoprotein 1): involved in, IEP PMID:7669437
- Bglap (bone gamma-carboxyglutamate protein): involved in, IEP PMID:7669437
- Prl (prolactin): involved in, IEP PMID:24882100
- Tnf (tumor necrosis factor): involved in, IEP PMID:24882100
- Alpl (alkaline phosphatase, biomineralization associated): involved in, IEP PMID:7669437
- Acp5 (acid phosphatase 5, tartrate resistant): involved in, IEP PMID:7669437

Further genes annotated to more specific terms (9):
- Fer (FER tyrosine kinase)
- Dok1 (docking protein 1)
- Pde2a (phosphodiesterase 2A)
- Pde1b (phosphodiesterase 1B)
- Csf1 (colony stimulating factor 1)
- Dcstamp (dendrocyte expressed seven transmembrane protein)
- Csf1r (colony stimulating factor 1 receptor)
- Ptpn6 (protein tyrosine phosphatase, non-receptor type 6)
- Ccl2 (C-C motif chemokine ligand 2)
